Organism: Mus musculus
Source: Gene Ontology annotations
Aspect: biological process
Evidence codes: IBA biological aspect of ancestor; IDA direct assay; IEA electronic annotation; ISO sequence orthology; ISS sequence or structural similarity; NAS non-traceable author statement; TAS traceable author statement

Genes annotated directly (10):
- Cpsf4 (cleavage and polyadenylation specific factor 4): involved in, IBA; ISO
- Cstf2 (cleavage stimulation factor, 3' pre-RNA subunit 2): involved in, IEA; ISS; ISO
- Cstf2t (cleavage stimulation factor, 3' pre-RNA subunit 2, tau): acts upstream of or within, TAS PMID:11113135 | involved in, IEA
- Fip1l1 (factor interacting with PAPOLA and CPSF1): involved in, ISO
- Ncbp1 (nuclear cap binding protein subunit 1): involved in, NAS PMID:9342333
- Ncbp2 (nuclear cap binding protein subunit 2): involved in, NAS PMID:9342333
- Nudt21 (nudix hydrolase 21): involved in, IEA; ISS; ISO
- Tent2 (terminal nucleotidyltransferase 2): involved in, IBA; IEA; ISO
- Tent4b (terminal nucleotidyltransferase 4B): involved in, ISS; ISO
- Zc3h3 (zinc finger CCCH type containing 3): acts upstream of or within, IDA PMID:16115198

Genes annotated directly: involved in, IEA; ISO (10):
Cpsf7, Tut1, Cpsf1, Cpsf6, Wdr33, Papola, Mblac1, Cpsf3, Sympk, Cpsf2

Genes annotated directly: involved in, IEA (5):
Clp1, Cpsf4l, Cstf1, Cstf3, Pcf11

Genes annotated directly: involved in, IBA (4):
- Mtpap (mitochondrial poly(A) polymerase)
- Rprd1a (regulation of nuclear pre-mRNA domain containing 1A)
- Rprd1b (regulation of nuclear pre-mRNA domain containing 1B)
- Rprd2 (regulation of nuclear pre-mRNA domain containing 2)

Genes annotated directly: involved in, ISS; IEA; ISO (4):
Leo1, Cdc73, Zcchc8, Paf1

Complexes and other annotated entities (1):
- Nuclear cap-binding complex: involved in, NAS PMID:9342333

Further genes annotated to more specific terms (11):
- Angel1 (angel homolog 1)
- Angel2 (angel homolog 2)
- Gm14010 (predicted gene 14010)
- Lsm10 (U7 snRNP-specific Sm-like protein LSM10)
- Lsm11 (U7 snRNP-specific Sm-like protein LSM11)
- Marveld3 (MARVEL (membrane-associating) domain containing 3)
- Rbfox2 (RNA binding protein, fox-1 homolog (C. elegans) 2)
- Slbp (stem-loop binding protein)
- Ssu72 (Ssu72 RNA polymerase II CTD phosphatase homolog (yeast))
- Ythdc1 (YTH domain containing 1)
- Zfp473 (zinc finger protein 473)

GO term: mRNA 3'-end processing
Any process involved in forming the mature 3' end of an mRNA molecule.
Identifier: GO:0031124
Synonyms: mRNA 3' end processing
Parent terms: is a mRNA processing; is a RNA 3'-end processing
Child terms with annotated genes: mRNA 3'-end processing by stem-loop binding and cleavage (9); mitochondrial mRNA 3'-end processing (2); mRNA alternative polyadenylation (5); co-transcriptional mRNA 3'-end processing, cleavage and polyadenylation pathway (8)
